# Inflammatory Myofibroblastic Tumor

Organism: Homo sapiens
Source: Enrichr library DisGeNET
Set type: genes associated with a disease
Resource: https://www.disgenet.org

Genes (35):
ACE ACVRL1 ADD2 ALK ATIC BRAF CARS1 CCND1 CLTC COIL DCTN1 DES ERBB2 FN1 HNRNPA1 IL1R1 IL6 MDM2 MIB1 MKI67 NPM1 NTRK1 PDGFRA RANBP2 ROS1
RTL1 SEC31A SETMAR SLPI TFG TP53 TPM3 TPM4 WDR48 YWHAE
